GPR6 (Homo sapiens): relations recorded in curated interaction databases

GPR6 interacts with EMC7 (IntAct/BioGRID) [PMID 28514442]; HSPA8 (IntAct/BioGRID) [PMID 28514442].